PATZ1 (POZ/BTB and AT hook containing zinc finger 1)
Homo sapiens, TransmiR v3, ChIP-seq

Level 1: binding at a predicted promoter (285):
hsa-let-7a-1, hsa-let-7d, hsa-let-7f-1, hsa-mir-101-1, hsa-mir-101-2, hsa-mir-10392, hsa-mir-10396a, hsa-mir-10396b, hsa-mir-10397, hsa-mir-10398, hsa-mir-10400, hsa-mir-10401, hsa-mir-10522, hsa-mir-10523, hsa-mir-10525, hsa-mir-106b, hsa-mir-10a, hsa-mir-11401, hsa-mir-1181, hsa-mir-1182, hsa-mir-12118, hsa-mir-12121, hsa-mir-12128, hsa-mir-12132, hsa-mir-12133,
hsa-mir-12135, hsa-mir-12136, hsa-mir-1224, hsa-mir-1226, hsa-mir-1227, hsa-mir-1229, hsa-mir-1234, hsa-mir-1237, hsa-mir-1243, hsa-mir-1248, hsa-mir-1250, hsa-mir-1255a, hsa-mir-1255b-2, hsa-mir-1260b, hsa-mir-128-1, hsa-mir-1284, hsa-mir-1301, hsa-mir-1302-10, hsa-mir-1302-3, hsa-mir-1302-5, hsa-mir-130a, hsa-mir-132, hsa-mir-140, hsa-mir-146b, hsa-mir-1470,
hsa-mir-149, hsa-mir-153-1, hsa-mir-153-2, hsa-mir-1538, hsa-mir-15a, hsa-mir-16-1, hsa-mir-181a-2, hsa-mir-181b-2, hsa-mir-181c, hsa-mir-181d, hsa-mir-1914, hsa-mir-199b, hsa-mir-200a, hsa-mir-200b, hsa-mir-212, hsa-mir-219a-1, hsa-mir-23a, hsa-mir-24-2, hsa-mir-25, hsa-mir-26b, hsa-mir-27a, hsa-mir-3085, hsa-mir-3122, hsa-mir-3127, hsa-mir-3132,
hsa-mir-3134, hsa-mir-3139, hsa-mir-3148, hsa-mir-3150b, hsa-mir-3154, hsa-mir-3155a, hsa-mir-3178, hsa-mir-3180-1, hsa-mir-3183, hsa-mir-3185, hsa-mir-3188, hsa-mir-3190, hsa-mir-3193, hsa-mir-3202-1, hsa-mir-320e, hsa-mir-326, hsa-mir-338, hsa-mir-33b, hsa-mir-34a, hsa-mir-3605, hsa-mir-3609, hsa-mir-3613, hsa-mir-3622b, hsa-mir-3646, hsa-mir-3648-1,
hsa-mir-3648-2, hsa-mir-3649, hsa-mir-3661, hsa-mir-3664, hsa-mir-3671, hsa-mir-3680-2, hsa-mir-3692, hsa-mir-3714, hsa-mir-3908, hsa-mir-3919, hsa-mir-3921, hsa-mir-3927, hsa-mir-4254, hsa-mir-4258, hsa-mir-4260, hsa-mir-4285, hsa-mir-429, hsa-mir-4292, hsa-mir-4309, hsa-mir-4312, hsa-mir-4322, hsa-mir-4323, hsa-mir-4435-2, hsa-mir-4442, hsa-mir-4487,
hsa-mir-4489, hsa-mir-4492, hsa-mir-4514, hsa-mir-4515, hsa-mir-4517, hsa-mir-4519, hsa-mir-4522, hsa-mir-4526, hsa-mir-4530, hsa-mir-455, hsa-mir-4633, hsa-mir-4638, hsa-mir-4642, hsa-mir-4644, hsa-mir-4645, hsa-mir-4648, hsa-mir-4651, hsa-mir-4665, hsa-mir-4666a, hsa-mir-4667, hsa-mir-4680, hsa-mir-4683, hsa-mir-4687, hsa-mir-4690, hsa-mir-4692,
hsa-mir-4696, hsa-mir-4710, hsa-mir-4714, hsa-mir-4718, hsa-mir-4726, hsa-mir-4728, hsa-mir-4734, hsa-mir-4736, hsa-mir-4737, hsa-mir-4750, hsa-mir-4751, hsa-mir-4755, hsa-mir-4758, hsa-mir-4761, hsa-mir-4774, hsa-mir-4785, hsa-mir-4793, hsa-mir-4797, hsa-mir-4800, hsa-mir-486-1, hsa-mir-4999, hsa-mir-5002, hsa-mir-5093, hsa-mir-5188, hsa-mir-5190,
hsa-mir-5192, hsa-mir-5194, hsa-mir-548ar, hsa-mir-548aw, hsa-mir-548e, hsa-mir-548f-3, hsa-mir-548v, hsa-mir-551a, hsa-mir-5580, hsa-mir-5584, hsa-mir-559, hsa-mir-563, hsa-mir-5684, hsa-mir-5692c-2, hsa-mir-5693, hsa-mir-5696, hsa-mir-5703, hsa-mir-5707, hsa-mir-5787, hsa-mir-595, hsa-mir-601, hsa-mir-604, hsa-mir-605, hsa-mir-606, hsa-mir-6076,
hsa-mir-6079, hsa-mir-608, hsa-mir-6080, hsa-mir-6083, hsa-mir-6089-1, hsa-mir-6129, hsa-mir-615, hsa-mir-616, hsa-mir-620, hsa-mir-626, hsa-mir-629, hsa-mir-634, hsa-mir-641, hsa-mir-642a, hsa-mir-647, hsa-mir-6511a-1, hsa-mir-6516, hsa-mir-6529, hsa-mir-657, hsa-mir-661, hsa-mir-6716, hsa-mir-6724-1, hsa-mir-6724-2, hsa-mir-6724-3, hsa-mir-6724-4,
hsa-mir-6727, hsa-mir-6736, hsa-mir-6740, hsa-mir-6744, hsa-mir-6745, hsa-mir-6747, hsa-mir-6749, hsa-mir-6750, hsa-mir-6753, hsa-mir-6755, hsa-mir-6769a, hsa-mir-6770-1, hsa-mir-6773, hsa-mir-6775, hsa-mir-6777, hsa-mir-6782, hsa-mir-6787, hsa-mir-6789, hsa-mir-6796, hsa-mir-6798, hsa-mir-6800, hsa-mir-6813, hsa-mir-6821, hsa-mir-6823, hsa-mir-6829,
hsa-mir-6833, hsa-mir-6835, hsa-mir-6846, hsa-mir-6857, hsa-mir-6859-2, hsa-mir-6862-2, hsa-mir-6871, hsa-mir-6883, hsa-mir-6889, hsa-mir-6893, hsa-mir-7-1, hsa-mir-7-3, hsa-mir-7107, hsa-mir-7114, hsa-mir-7150, hsa-mir-7161, hsa-mir-744, hsa-mir-770, hsa-mir-7705, hsa-mir-7856, hsa-mir-7974, hsa-mir-8066, hsa-mir-8075, hsa-mir-8082, hsa-mir-8089,
hsa-mir-885, hsa-mir-9-1, hsa-mir-9-2, hsa-mir-922, hsa-mir-92b, hsa-mir-93, hsa-mir-938, hsa-mir-9718, hsa-mir-9898, hsa-mir-9986

Level 2: binding at a promoter supported by high-throughput data (274):
hsa-mir-6501, hsa-mir-4506, hsa-mir-4511, hsa-mir-7641-2, hsa-mir-6757, hsa-mir-8063, hsa-mir-6737, hsa-mir-6735, hsa-mir-761, hsa-mir-4766, hsa-mir-6780a, hsa-mir-6892, hsa-mir-554, hsa-mir-3614, hsa-mir-6856, hsa-mir-4663, hsa-mir-921, hsa-mir-636, hsa-mir-1289-1, hsa-mir-4720, hsa-mir-6785, hsa-mir-2861, hsa-mir-30c-1, hsa-mir-548c, hsa-mir-1256,
hsa-mir-550a-2, hsa-mir-603, hsa-mir-578, hsa-mir-548k, hsa-mir-4422, hsa-mir-553, hsa-mir-3662, hsa-mir-613, hsa-mir-192, hsa-mir-6828, hsa-mir-96, hsa-mir-4485, hsa-mir-26a-2, hsa-mir-4474, hsa-mir-624, hsa-mir-614, hsa-mir-378d-2, hsa-mir-4738, hsa-mir-1343, hsa-mir-6809, hsa-mir-548d-1, hsa-mir-3912, hsa-mir-6512, hsa-mir-555, hsa-mir-4639,
hsa-mir-6895, hsa-mir-1908, hsa-mir-6872, hsa-mir-876, hsa-mir-4504, hsa-mir-4473, hsa-mir-1236, hsa-mir-593, hsa-mir-652, hsa-mir-196a-1, hsa-mir-4306, hsa-mir-1285-1, hsa-mir-4699, hsa-mir-4691, hsa-mir-6084, hsa-mir-6885, hsa-mir-3978, hsa-mir-3659, hsa-mir-3938, hsa-mir-3135a, hsa-mir-4653, hsa-mir-4512, hsa-mir-99b, hsa-mir-1292, hsa-mir-33a,
hsa-mir-581, hsa-mir-8085, hsa-mir-324, hsa-mir-6741, hsa-mir-6751, hsa-mir-4657, hsa-mir-6766, hsa-mir-378a, hsa-mir-6877, hsa-mir-3140, hsa-mir-5096, hsa-mir-1287, hsa-mir-4326, hsa-mir-4786, hsa-mir-769, hsa-mir-6792, hsa-mir-6717, hsa-mir-548aa-2, hsa-mir-6515, hsa-mir-4721, hsa-mir-32, hsa-mir-4742, hsa-mir-6719, hsa-mir-1281, hsa-mir-3940,
hsa-mir-6853, hsa-mir-4434, hsa-mir-1253, hsa-mir-7113, hsa-mir-103a-1, hsa-mir-6801, hsa-mir-30e, hsa-mir-499a, hsa-mir-491, hsa-mir-6864, hsa-mir-612, hsa-mir-7703, hsa-mir-6810, hsa-mir-5006, hsa-mir-6879, hsa-mir-4685, hsa-mir-6761, hsa-mir-8086, hsa-mir-4281, hsa-mir-1268b, hsa-mir-3158-1, hsa-mir-6831, hsa-mir-8055, hsa-mir-3199-2, hsa-mir-218-2,
hsa-mir-4753, hsa-mir-3652, hsa-mir-6746, hsa-mir-8077, hsa-mir-3666, hsa-mir-3126, hsa-mir-6852, hsa-mir-5690, hsa-mir-505, hsa-mir-873, hsa-mir-208b, hsa-mir-6759, hsa-mir-6505, hsa-mir-4424, hsa-mir-6786, hsa-mir-558, hsa-let-7i, hsa-mir-198, hsa-mir-1276, hsa-mir-7111, hsa-mir-2277, hsa-mir-4659a, hsa-mir-3064, hsa-mir-3191, hsa-mir-664a,
hsa-mir-6832, hsa-mir-301b, hsa-mir-3684, hsa-mir-5047, hsa-mir-6843, hsa-mir-6730, hsa-mir-943, hsa-mir-766, hsa-mir-3116-1, hsa-mir-6797, hsa-mir-6506, hsa-mir-6868, hsa-mir-7106, hsa-mir-6728, hsa-mir-6794, hsa-mir-6125, hsa-mir-4747, hsa-mir-3173, hsa-let-7e, hsa-mir-103a-2, hsa-mir-4646, hsa-mir-6827, hsa-mir-548h-3, hsa-mir-375, hsa-mir-6790,
hsa-mir-5001, hsa-mir-6767, hsa-mir-597, hsa-mir-5187, hsa-mir-548at, hsa-mir-1199, hsa-mir-4701, hsa-mir-550a-1, hsa-mir-3128, hsa-mir-586, hsa-mir-484, hsa-mir-3926-1, hsa-mir-6894, hsa-mir-6779, hsa-mir-3121, hsa-mir-1296, hsa-mir-1915, hsa-mir-548t, hsa-mir-939, hsa-mir-548al, hsa-mir-598, hsa-mir-6875, hsa-mir-7704, hsa-mir-6721, hsa-mir-5687,
hsa-mir-4647, hsa-mir-4762, hsa-mir-194-2, hsa-mir-3181, hsa-mir-6840, hsa-mir-5088, hsa-mir-4729, hsa-mir-4459, hsa-mir-6780b, hsa-mir-1278, hsa-mir-4315-2, hsa-mir-6859-3, hsa-mir-4317, hsa-mir-193b, hsa-mir-1273d, hsa-mir-125a, hsa-mir-130b, hsa-mir-191, hsa-mir-8072, hsa-mir-4523, hsa-mir-4771-2, hsa-mir-6865, hsa-mir-4677, hsa-mir-6870, hsa-mir-339,
hsa-mir-425, hsa-mir-5697, hsa-mir-4727, hsa-mir-6165, hsa-mir-210, hsa-mir-4749, hsa-mir-6849, hsa-mir-591, hsa-mir-3115, hsa-mir-4498, hsa-mir-7110, hsa-mir-4438, hsa-mir-585, hsa-mir-548ac, hsa-let-7g, hsa-mir-548aq, hsa-mir-4427, hsa-mir-607, hsa-mir-183, hsa-mir-4784, hsa-mir-1180, hsa-mir-933, hsa-mir-548a-3, hsa-mir-4672, hsa-mir-5706,
hsa-mir-1303, hsa-mir-4733, hsa-mir-4329, hsa-mir-4658, hsa-mir-1537, hsa-mir-4448, hsa-mir-4453, hsa-mir-6882, hsa-mir-6791, hsa-mir-6866, hsa-mir-569, hsa-mir-3189, hsa-mir-4451, hsa-mir-3917, hsa-mir-1322, hsa-mir-365a, hsa-mir-182, hsa-mir-5010, hsa-mir-5585, hsa-mir-3157, hsa-mir-1282, hsa-mir-3960, hsa-mir-3680-1, hsa-mir-4781
